Organism: Mus musculus (genes given as human orthologs)
Source: Harmonizome dataset Allen Brain Atlas Adult Mouse Brain Tissue Gene Expression Profiles
Set type: tissue
Association: gene-tissue associations by differential expression of gene across tissues
Measurement: gene expression by in situ hybridization

High expression (1069):
NPBWR1, TAS2R16, GGNBP2, GABRR1, C2orf80, JPT2, DMRT2, MADD, DOHH, PACSIN1, TOMM40, BBLN, DMTN, HOXC12, METTL25B, NOP2, DACH2, LDHA, OSGIN2, TREML2, MSC, BCDIN3D, MAP3K12, CLDN14, TPR,
PAM, GML, CKMT2, S1PR4, DLG1, CDC27, ARL6IP5, SYT1, R3HDM2, PTPN23, DNAJB5, MED14, CHCHD5, TPI1, SMTNL1, PLEKHA4, RBSN, DUSP6, CNTF, CLDN23, SPRED1, LMTK2, NAXE, DHH, RGS4,
KLHL41, CILK1, XAB2, ABCB7, CACNG2, LCLAT1, SELENOW, ZNF281, UPF3A, WDR54, MMGT1, NR4A1, NDUFAF3, RNF214, RAB17, EIF2AK2, RASSF3, EGR2, SPRYD7, WDR64, OBP2B, NOC4L, DNAJC6, ST3GAL5, TSGA10IP,
CSTF1, GIPC1, CCNT1, LCA5L, ZDHHC8, EIF4EBP1, ABHD14A, ITPRID1, PDSS1, TPD52L2, STARD8, POP1, DCTN6, BRWD3, NMD3, ATXN2, ZBTB45, MSRB1, TG, MAN1A2, NME7, RLF, MLIP, RHPN2, RPF2,
CDCA8, ADRB1, RAPH1, TBP, PPP1R37, RANBP9, AKAP11, ABL1, SAFB, ANK3, ACAP1, IGFN1, ACRV1, WNT9A, HDX, GADD45B, WDR62, PDXP, IL17A, GPA33, EGLN1, LIPG, ASIC2, BCOR, NMRK2,
MAGI2, LARGE1, TTLL11, CLBA1, CIP2A, SERBP1, ARNT, OPN1SW, PGBDF, STEEP1, FZD9, UBTF, CCDC18, TIPARP, DACT2, MTFR1L, SKAP2, PREX1, NEIL3, SEPTIN1, MAPK4, DCLRE1A, HPS6, CRYBB1, CDCA2,
FRMD6, LTB, MBOAT2, FBXW11, RAPGEF1, CHRM3, CDH19, NARS2, ARFGEF3, HOXD12, SMG7, IGFBP6, ADAD1, ERCC6L2, SMARCC1, FBXO41, PPM1H, SFXN3, RASGEF1B, SBNO1, HSPB6, CHRM1, FAAP24, SUSD4, ULBP1,
SEMA3G, B4GALT6, WDR26, JSRP1, RANBP3, PCDHB4, NCKAP1L, B9D2, MANSC4, PRICKLE2, GIT1, MRPL53, CAMTA2, OLFM1, MTPN, MRPL55, SLC27A5, C5orf34, ADAP1, LIN54, RGMB, SH3BP2, ZNF771, FGF9, IL13,
LIPN, LTK, ZNF22, ARNT2, MPHOSPH6, DHPS, FAM124A, FOXO3, ARFGAP3, NR2C2AP, PAK6, LSM6, TNNC1, PAPOLG, CLEC18B, FSTL4, TOE1, CDK9, EXOC1, MTA1, ZNF416, APP, GAPVD1, SYN1, PTPN5,
FLVCR1, STX1A, ZFP37, DMXL2, RHBDL3, MRPS17, UBA1, TRA2A, DYM, PROCR, RNF146, DBN1, TMEM167B, GNRHR, BMP1, IMMP2L, JDP2, KBTBD4, RAB6A, LGALSL, IL10RB, TMEM132D, CLEC4F, ARID5B, RTF1,
MLPH, RPAP3, HPGDS, PPAT, OVOS2P, PGK2, IWS1, LY6D, GOLGA7B, AMZ2, USP44, DDX19A, COA8, CUX2, LINGO2, TRUB2, GGA1, HAUS3, CAMP, NECTIN3, ZDHHC16, TEX26, LRRC41, TMPRSS11E, SEMA6B,
RGS13, ELK4, CAMK1G, CCDC9, C11orf68, MAP6, OSGEP, NOL4, CLIC1, GSK3B, OR52H1, CTU1, SH3GLB2, HABP2, BRSK1, BANP, BIRC7, SENP1, KRT77, ARHGAP32, HIVEP3, WHR1, WDR48, SH3PXD2A, WNT10A,
EFCAB6, MERTK, NIPA2, C1orf210, SPSB3, PRR3, FAM171A1, IL17RA, FKBP1A, CCDC14, EIF4E, F2RL1, SPIN1, KCNH3, PLXNA2, FGF6, VTI1A, HCFC2, NLN, PSMB3, SRCAP, ACER1, FBXL14, NCBP1, SGSM1,
RALBP1, EIF1AD, RBBP4, COX20, FST, CLP1, SGSM2, AGO3, ZNF282, DEPDC1, TTC38, GNAZ, PER1, HHIPL1, FZD3, LYSET, NADK, DEF6, CHURC1, KATNAL1, KCNB1, EGR3, DCLRE1B, ANXA11, PDZRN3,
TLX3, ACAD10, GSC2, DENND1C, MYLK3, BLVRB, NUDT16L1, MYL2, BCL2L14, ENC1, SLC26A9, AKAP7, C3orf70, TET3, SRPX2, DPP8, TP53I11, BAZ1A, MATR3, FBXO11, NECTIN1, CDK8, KLHDC1, SORL1, MTARC2,
IFFO2, IGFBP1, ACSM3, KRT12, POMGNT1, DNASE1L1, CENPC, TMEM45A, SLC4A11, FZD1, CYB5D1, SDCCAG8, GIMAP6, TMEM14A, VMP1, MRAS, MRPS18C, EXOSC10, CNKSR1, DUOX1, IRF2BPL, OCSTAMP, ERO1A, CCAR2, AK9,
GBA2, DEUP1, USP30, WDR83, CGGBP1, CUL9, OLFM2, QRICH1, RBM5, BSN, CD200R1L, PRRG3, POU3F2, CYP4A11, MCM9, TNKS2, SKA1, TRAPPC6A, FADD, MAP9, ZNF76, PGBD5, RRM2, UBL4A, EPOP,
HTATIP2, PER3, PRICKLE1, EXD2, TNRC18, KIAA0513, UBA3, CAMK2A, CHTF8, MYRIP, SNAP29, YKT6, ZC3H3, INAVA, SEC13, ST6GALNAC1, NAA35, FHIT, HSPA4, FPGT, SMPD1, RDM1, EGR1, FKBP15, SRSF6,
KIF2C, AMMECR1L, BTBD10, PLPP2, ARL13B, VPS37D, KIF1C, GPAM, TGM4, AGXT, RILPL2, GAL3ST1, IGFBP4, SLC30A3, ANKRD44, PITX1, CDK10, SESN2, IRGC, NSD1, ZNF280D, CALB1, IRX6, COQ9, PTGS2,
GBP4, SDHC, RSF1, TADA1, TAS1R1, CDC42SE2, HSPH1, UTP25, PCNX3, KPNA6, SPAG5, ZGRF1, CUEDC1, SYTL2, UPB1, MPIG6B, SPATS2L, MAN2A1, PCDHB15, HECW2, OPCML, PTK2, PPM1L, CNPPD1, ACOT9,
TUSC1, ORC6, RFLNB, ATG4B, FHOD3, CBR3, KIF21B, NMI, CDCP2, STX12, CLIP1, NCAPG, DTX4, GLT8D2, IRGQ, GATAD2B, RNASE1, CSRNP3, ARAF, MAK16, BMPR1B, IPO5, ATP12A, TRIAP1, OVGP1,
TMEM52B, TSPAN5, AKR1C4, CDK11A, GNB5, SEC11A, LYRM2, EID2, RAC1, MAPK11, TMEM263, ATP6AP1, UBTD2, HSPG2, UBE2G1, DNASE1L2, MRPL36, SEC14L1, VGLL3, DSN1, FOSB, ARL4D, PITPNM2, EMILIN1, FMR1,
CLEC10A, SETD2, FBXO22, MIB1, CDK17, HSF1, RBP2, ZNF23, RAB11B, RTP4, SAP30BP, U2AF2, CENPU, IBSP, KRT79, H2BC17, CDKN1A, GCA, GPR18, SEC61A1, RAD54L2, TIMMDC1, WNK2, KRT35, VPS26C,
CCDC59, USP7, COG4, SINHCAF, CNEP1R1, RARS2, ZC3H18, HEATR5A, VGLL4, BROX, MRPL40, PANK1, SLC22A6, DPH1, RAD51, SLX4, NMT1, ATOH8, TCF4, HSPA2, PGS1, RPP25, TUT7, MS4A7, CYP4F2,
ID2, TBXA2R, SLAMF6, SNX15, CCDC92, MTERF2, DHRS7B, MIDN, KIF3B, HACD2, CTRB2, TNFRSF18, ANPEP, SMPD4, WDR82, PAF1, HYKK, CLN6, CEBPD, ATF7IP2, SLC30A1, CUL1, CACNG3, MAT2B, ERF,
AGAP2, DDX46, DCAF12, MTX1, MAGEH1, MET, CTSF, C10orf90, CD40LG, IRF2BP1, GLIPR1L2, ZGPAT, CAMSAP2, KLHL31, NAT14, TCF20, IL1RAPL1, HMGCR, MINPP1, PDP1, RUNDC1, APBB1, CD7, KPNB1, RBM8A,
GATD1, LTB4R, CALHM6, RTL6, RICTOR, GCAT, ZC3H10, KPNA3, JAGN1, PIGA, ASF1A, DCTPP1, ESM1, LMBRD2, KRT1, EPB41L2, CABIN1, ATG13, CA4, MYSM1, SF3B3, HUWE1, LRRK1, CRY2, NINJ2,
GRIA4, DUSP14, CAPN5, FSCN1, OIP5, SMAD3, SLC30A10, LTV1, HMX2, PDE8B, PLA2G2E, DUSP18, QTMAN, CSNK2A1, MDM4, LECT2, FAM135A, BTBD7, TNFRSF13B, SCEL, CDK15, POLI, RHOT2, MTMR3, PRAG1,
CD40, PI15, NAGPA, CDCA3, UNC45A, MRPS34, LIN7A, ALDH6A1, FLOT1, PRR9, TBC1D10A, NHERF4, SEPTIN6, PIN4, FH, TADA3, GSTO2, ANGPTL1, DESI2, RADX, SYT16, KIAA1549L, CFAP276, CAPG, SH3BGRL3,
TTC13, POLR2H, MXD1, GLCCI1, BRF2, ROBO3, DXO, STX5, RASAL2, PCDHGB3, CD3G, ABCB6, CAPZB, IL23A, KIF27, BRF1, TAOK1, MAMDC2, DUOXA2, PSMB10, DIAPH3, ELOA, TBX3, SCYL2, TRIM54,
GOPC, PRKACB, EXT2, CYP46A1, CCDC71L, SLC36A2, TTYH3, CELA2A, P3H2, FAM228A, SUGP2, FXR1, POF1B, MAP4K1, GDF6, PPFIA3, SRM, LDB2, SELENOK, PIK3R1, MLYCD, NKAP, FUT9, WRAP73, VIP,
HPCA, ZDHHC7, KDM2A, PCK1, ZNF91, TMEM52, IL18, GDPD4, MYO1B, POLDIP2, METTL9, STIM2, URB1, UQCRQ, LIMD2, ARFRP1, SLC35D3, RASL11B, ATG9A, ATAD1, OR13J1, SHROOM2, TRIB1, CCDC22, STXBP6,
FAM229B, KLF5, USP51, TMEM164, CKAP5, EDN2, KCNV1, SLC30A2, ZBED3, RBCK1, RBM22, FAM78A, ELAPOR1, SPOP, TLNRD1, STARD3, ARHGAP45, WDFY4, HTR3A, MAGI3, DENND4A, TXLNB, ST8SIA3, AKIRIN1, CNNM3,
POLR2G, ADAM18, SKIC8, DNAJC8, POFUT4, PDK1, PKHD1, ARPP19, RRP9, ZNF613, RFC5, IL12B, SLC46A1, ARCN1, RPS6KB2, METTL6, PILRB, MEGF8, GDNF, STK38, MRPS16, DYNLT5, GRIA3, DYNC1H1, HACD1,
TBC1D30, SLC9A5, OPTC, SAG, PIERCE1, NAA20, MED25, CDK6, AK1, LACTB2, UQCRC2, LRRC2, KDM3A, RIC1, ASGR2, TRIM31, NPNT, BRD7, GARRE1, AFG2A, AP3M2, RBM7, PSMC2, PAK4, FHIP2B,
MCL1, INTS15, MAD2L1BP, SP6, CTDNEP1, ALDH3A2, LRRC8B, MELK, ANKRD12, DNAH10, SPATA2, ETV5, RHOB, SPRY2, PHF1, MIEF1, CER1, RALY, PAK5, WDR45B, FOXC1, TECPR2, FBXL9P, DAB2, CREBBP,
MAD2L2, LRRC57, PIM1, KIAA0319, PSMB8, INPP5D, MYF6, TAB2, PRKD1, PER2, AKT1S1, CERS1, CHMP4C, STRAP, IFI35, TBX4, NCOR2, CA11, YTHDF1, TBC1D20, KHSRP, SERP2, KLHL28, EPHX4, TSPAN14,
ARFGAP2, LZIC, TESK1, ABCD2, TAF2, CA5A, TFAM, ZFC3H1, ATG14, OR14J1, RNF38, POLR3G, CSNK1G1, FBXW4, IKZF2, KRT32, GATB, TMEM196, PCSK5, RPL19, MIMS2, SPP2, FAM167B, NUDT9, PKN1,
NSG2, ENOPH1, ACSM5, CAV2, CTXN1, ARL16, SLC10A1, RNASEH1, TMEM151A, EDEM2, REPS2, SLC10A5, LRWD1, DVL2, SLC2A3, CFAP91, ZNF180, SOX30, INSM2, GPR33, ANTXR2, B3GALNT2, ADGRF2P, FBXO46, PPP1R14D,
AGMAT, SRARP, NUDT17, SIK2, VPS13A, MGAT2, FGFBP3, DUSP3, LAS1L, PIM3, TYRP1, ZFYVE1, ABHD6, TTYH1, POLR3H, LRG1, ROMO1, IREB2, BKGD, SCMH1, NGEF, CCL20, PTER, GNA14, GK,
TLCD3A, PTPRK, MCM3AP, PDCD1LG2, SLC46A3, BLTP3B, ARHGEF25, PCGF2, TOMM34, CCNT2, TMEM86A, AP4S1, SLC50A1, CLRN1, DUSP7, ARHGAP9, PSMG3, RITA1, SRPX, TTC23, CAD, BNIP5, RRAGD, DEFB116, LNPK,
CLK4, MST1R, KBTBD12, TMEM138, STAG3, SLC1A2, PPME1, EMC4, HERC3, NFKBIB, DYRK2, ZSCAN5B, HILPDA, TSNAX, PRSS33, VCPIP1, KCNS2, TRDMT1, WASF2, STK25, PLXND1, LPP, PDGFB, OTUD6B, MAN1C1,
PCDHA12, TM9SF1, BCL9, EXOC4, OPA1, LRRC73, SPRN, PADI3, RFX2, PAIP1, PHYHIP, DDX41, HEATR3, OR10W1, RSPO3, TIMM21, TIPE2, ZNF148, LSR

Low expression (529):
DOCK5, NLRC5, TMPRSS12, GC, ZDHHC11, MYO15A, CATSPER3, DBX1, CMTM7, CDC25C, SVOPL, PLEKHG1, BNIPL, ASB15, ARHGAP6, CLEC1B, B4GALT4, ADCY10, SPR, NUBPL, CA14, LYPD3, ZBTB20, RPL28, DLK1,
HGD, STX18, ITGB2, HEATR5B, IFNGR2, KLHL5, PGM1, PBX3, PAG1, PPP1R13B, FA2H, CAPZA3, FBXL21P, CHERP, RPL12, IL21, SLC8A3, AMY2B, ARL2, GORASP1, ARHGEF10, FOXF1, CD44, RYR3, EIF4G2,
MVK, SMPDL3A, BAZ2A, C19orf81, PDXK, EIF3A, KLHL7, HCRTR2, DYNC1I1, WFDC8, FASTK, CKAP2, AURKAIP1, ABHD3, ZNF618, IL13RA2, FAM120A, METTL21A, TMEM38B, DNAJC17, RAB29, BZW1, AGPAT3, PUF60, HTR5A,
ZUP1, CMTM5, CLHC1, PRPS2, ZMAT2, TSPAN13, CRYAB, LRP11, GFRA1, ANKRD22, KCNH8, ME1, DLGAP4, ALDOC, CELF4, EMP1, MMRN2, DHX35, TLR7, SERPINH1, GTF3C1, LYZL1, IL6, NDUFB8, CDK18,
SOS2, GPR139, BAZ1B, KLHDC2, ENTPD2, PAK2, GAL, GNL3L, MMACHC, CCDC6, PCF11, TSLP, ATP11A, PYGM, MOG, LGALS8, RAP1GAP, LDHD, ZNF648, SEMA3D, DLL1, CNN1, NDUFV1, HP1BP3, SNURF,
INPP5B, SLC25A43, VAT1, SNX22, PCSK6, NRROS, SMS, NR1H4, TCF7L2, GOT2, PEX14, HABP4, KLF1, ATP6AP2, HOXB13, SLCO3A1, BPIFB4, NACA, BLTP1, CNKSR3, C6orf136, AVP, DCTN2, BTNL9, SPON1,
GRAMD2B, EHD4, EPS15, SLC16A3, ACHE, CCT4, SND1, CSDE1, CD55, SLC22A2, KHK, LRRC18, ARHGEF16, GALNT1, CHID1, ZCCHC4, SLC28A3, MARVELD3, UTP6, PIGV, COL16A1, FHL5, CDK5RAP1, ERBIN, ADPRH,
UMPS, CTSV, ABCC6, FRMD4B, VPS35, ALKBH4, VPS35L, PRIM1, RSBN1L, NCS1, ETAA1, ART5, ACAA2, CXCL10, NPR2, PROSER1, PIGK, GOLGA7, MMUT, LIMK2, EVA1B, BTBD16, ADGRG7, DOP1A, KEL,
OSR2, DQX1, RPL4, TRPM2, CLCN6, CXCR2, UBN2, SDAD1, SLC6A11, NSF, CNTFR, TMEM63A, NBAS, HMGA1, RPL17, CARHSP1, TGFB3, ECSIT, LMBR1L, NPC1, ABCC9, SLCO1A2, LBX1, SPOCK2, TRIM6,
CD274, HAGHL, LCOR, GPR65, CLDN2, STAB1, AMPD3, CABP2, INIP, INPP4B, LRRC8A, RPL23, MIA2, MYLK, RAF1, TSPAN33, DTYMK, FBXO48, MYRF, PMP22, MTRF1L, SLFN5, MGARP, CDX2, SYPL1,
EBF3, ARRB1, CIMAP1D, CLDN1, SLC33A1, NPHS1, ZC2HC1C, VTA1, RTKN, CHCHD10, IGDCC4, ERCC6L, AIF1L, EPS15L1, IGFBP3, ZFYVE21, SLC6A12, GFAP, TRAP1, TMEM9, PARD3, NKAIN4, SMOC1, UPK3BL1, GNPDA2,
H1-8, ATP2B3, IRAG1, RINT1, GJC3, MTCL3, VDAC3, BICC1, KBTBD11, ABCA13, EVI2A, COPE, RASGRP3, RGS3, DPYSL3, PLEKHH1, CLIC5, C1orf74, TMEM171, PIK3R3, LRPAP1, PHF6, CDH16, ZAN, BFSP2,
TPST2, PDGFRB, TAFAZZIN, DOK1, LRSAM1, MOK, LRBA, FIGLA, LAMTOR4, GSDME, EPHB1, TSG101, ANKRD29, ATOH1, YTHDF2, NCAM1, SHCBP1L, ICAM1, BBS10, SMIM14, ATIC, PSMB5, TMEM242, WHRN, RPN2,
ATP6V0E2, TSPO2, AKR1D1, DNAJC18, LPAR1, ARMC6, PPCS, SYBU, RBM4, AWAT1, AUNIP, CXCL12, MEIG1, BPIFA2, BCL3, GJB1, ARL8A, CANX, DNAAF9, DDX24, COP1, TTC39A, MGRN1, CCDC78, CCNH,
SMAD5, NDUFA6, NID1, ATP13A4, DTNA, ISYNA1, RCBTB2, PCMTD1, CDHR4, TMEM186, HOPX, NICN1, CDC73, RRAD, UXT, WNT7A, KCNJ13, GREM1, GALNT17, GPR37, MAGED1, ABRACL, OLIG1, EID3, TACR3,
TINAG, AHCY, THOC5, DNAJC9, MR1, P2RY10, CD164, PHACTR2, HS6ST2, UBLCP1, SLC35G2, S100A16, KLHL36, CYP8B1, ESPL1, TCF12, GJB2, PAIP2, TANC1, EFEMP1, CISD1, CAPRIN1, ARID1A, EEA1, AAAS,
PLEKHN1, TMPO, SEMA6D, ANO4, ENKUR, WDR1, ODAPH, TNNI1, SPTBN4, CNPY1, TP53INP1, BNC1, CISD2, TUBA3E, PLEKHA3, SHCBP1, ITPK1, SRGAP2, MDC1, CFDP1, WSCD1, POLD2, GOLIM4, AK8, TRAF3IP2,
ATOX1, DAAM1, RASSF2, NDRG1, PTDSS2, COLEC11, ERCC4, RSPO1, GLP1R, GSPT2, OR2T6, HSPA4L, SLC31A1, TARS2, TMX1, STX2, AGER, NDUFS3, ADAM30, MATCAP1, P4HA2, BLTP2, MAGED2, GUSB, GSTO1,
ABCA9, CST7, GANAB, METTL2A, ALS2, C4orf51, ACAT1, SCML4, SCAND1, INO80C, CCDC171, RNF223, STK32A, ZNF518B, MAOB, CA2, GABRB1, WDR75, VPS16, ZNF641, AKT1, TXNIP, TMEM253, TRAPPC5, GBX1,
CCP110, EIF4EBP3, SERPINB12, ELMOD3, NUF2, TEFM, P2RY6, SLC23A3, CHST2, CNTN2, EGFL8, IZUMO1, CHRNB2, NAT1, MBP, DPYSL4, SNX20, TCTA, ELAVL3, WNT8A, SF3A1, SLC16A9, SERPINB1, GDF15, VIT,
PIK3C2B, GDAP2, SPATA16, CYP2J2, GLIS1, TGDS, IFT52, FOXA1, TRABD, WDFY3, EPB41L4A, POM121L2, ATP1A2, LAMTOR1, EDAR, HLA-DQA1, PTPRS, SCAMP3, ARMH3, ETHE1, PIGP, FCGRT, BPI, MVP, C1QL2,
TH, TGIF2, BRCA1, TP53

Gene set: Posterior parietal association areas, layer 2/3
